Organism: Mus musculus
Source: Gene Ontology annotations
Aspect: biological process
Evidence codes: IEA electronic annotation

Genes annotated directly (3):
- Ina (internexin neuronal intermediate filament protein, alpha): involved in, IEA
- Nefh (neurofilament, heavy polypeptide): involved in, IEA
- Nefl (neurofilament, light polypeptide): involved in, IEA

GO term: postsynaptic intermediate filament cytoskeleton organization
A process that is carried out at the cellular level which results in the assembly, arrangement of constituent parts, or disassembly of cytoskeletal structures comprised of intermediate filament and their associated proteins in the postsynaptic cytoskeleton.
Identifier: GO:0099185
Parent terms: is a intermediate filament cytoskeleton organization; is a postsynaptic cytoskeleton organization
